Organism: Rattus norvegicus
Source: miRDB v6.0
Method: targets predicted by MirTarget, scored from 50 to 100; a score above 80 is most likely real

Predicted targets, score 80 to 90 (16):
- Col13a1 (collagen type XIII alpha 1 chain)
- Pof1b (POF1B, actin binding protein)
- Tsc22d2 (TSC22 domain family, member 2)
- Pdzk1ip1 (PDZK1 interacting protein 1)
- Calcr (calcitonin receptor)
- Ddx3y (DEAD box helicase 3, Y-linked)
- Pik3c2g (phosphatidylinositol-4-phosphate 3-kinase, catalytic subunit type 2 gamma)
- Nol4 (nucleolar protein 4)
- Depdc1 (DEP domain containing 1)
- Podxl (podocalyxin-like)
- Cyp2b3 (cytochrome P450, family 2, subfamily b, polypeptide 3)
- Stau1 (staufen double-stranded RNA binding protein 1)
- Dnajb9 (DnaJ heat shock protein family (Hsp40) member B9)
- Tmem115 (transmembrane protein 115)
- Tnni3k (TNNI3 interacting kinase)
- Ahdc1 (AT hook, DNA binding motif, containing 1)

Predicted targets, score 90 to 100 (5):
- Adcy7 (adenylate cyclase 7)
- Ddx31 (DEAD-box helicase 31)
- Dennd6a (DENN domain containing 6A)
- Ipcef1 (interaction protein for cytohesin exchange factors 1)
- Rhod (ras homolog family member D)

Transcript models since retired from RefSeq, score 80 or more (1):
- NM_001107268

microRNA: rno-miR-10b-5p
